Disease: Perrault syndrome 6
Species: Xenopus laevis
Database: Alliance of Genome Resources disease annotations
Description: A Perrault syndrome that is characterized by sensorineural deafness in both males and females, with females also presenting with ovarian dysgenesis resulting in amenorrhea and infertility and that has material basis in homozygous mutation in the ERAL1 gene on chromosome 17q11.
Identifier: DOID:0080256
Synonyms: PRLTS6
Parent terms: is a Perrault syndrome
Evidence codes: IEA electronic annotation

Associated genes (1):
- eral1.L (Era-like 12S mitochondrial rRNA chaperone 1 L homeolog): implicated via orthology, IEA based on ERAL1 (Hsa)
